ZBTB7C (zinc finger and BTB domain containing 7C)
Homo sapiens, ChEA3 tissue library, all tissues

Content: genes co-expressed with the factor in samples of this tissue

Co-expressed genes (300):
TSPAN1, AQP3, SLC44A4, HS3ST6, DUOXA1, FXYD3, UPF2, FAM3D, WFDC2, CIMIP1, TPPP3, CXCL17, FOXJ1, TEKT1, WDR38, PRR15, CD164L2, CIBAR2, SCNN1B, GAS2L2, BICDL2, CCDC17, LRRC46, UBXN10, RSPH1,
LDLRAD1, DUOX1, CRACDL, CCDC190, LRRC10B, CCDC33, TRIM29, SNTN, CYP4B1, RP11-467J12.4, MS4A8, CAPN9, TUBA4B, ZMYND10, CCDC78, CMTM4, SLC6A7, BPIFB1, CFAP45, TMEM190, ELF3, SPATA18, ATP2C2, ECRG4, CR392000.1,
CYP2F1, C11orf16, CLXN, CDS1, SPEF1, FAM216B, DCDC2B, PLEKHS1, DNAI2, NWD1, SAXO2, KLF5, ADH7, TJP3, C1orf87, DNAH3, MYO5B, LRRC71, CFAP100, CDHR3, DHRS9, ODAD1, ST6GALNAC1, DNAH9, LRRC23,
MSMB, MUC20, SCNN1A, ROPN1L, VWA3B, GPR15LG, CFAP65, CNGA4, PFDN4, CFAP157, MUC15, DRC1, LOC102723475, CFAP43, CROCC2, SCGB3A1, MYH14, TCAF1, TFF3, C11orf97, DNAI1, DRC3, ZNF750, RSPH4A, CAPSL,
ALDH3B1, CFAP90, CIMIP2B, TP73, MUC4, APOBEC4, PLEKHG7, AGR3, AQP5, CCDC146, CFAP126, CAPS, CFAP52, STOML3, CFAP141, DNAH10, SPAG6, FAM81B, SCGB1A1, WFDC6, NHLRC4, CLIC6, PERP, GRHL3, CFAP73,
GSTA2, KLK7, CMIP, CCDC187, CFAP46, TMEM231, DNAH2, POF1B, VSIG2, PLEKHN1, B4GALNT3, GNAT3, TEKT4, CFAP57, CFAP44, CWH43, MORN5, CIMAP3, FHAD1, CACNG6, DTHD1, AC024937.4, BNIP3P1, EHF, TMC4,
CLCA4, CERS3, PPL, PRR29, GGT6, DNAAF1, SPAG17, HOATZ, NXPE4, MUC5AC, TACSTD2, NHSL3, KIF19, ERN2, DNALI1, ST14, DNAH12, ARHGEF5, RAB25, ALOX15, CROCC, ALDH3A1, TTC21A, CFAP70, HR,
RP11-531F16.3, CACNG4, TSPAN19, TFCP2L1, CELSR1, TTC29, DNAH5, EVI5, FUT3, EPS8L1, CLDN8, CDC42BPG, RAPGEFL1, RP11-255B23.1, DNAJA4, SERPINB13, ZMAT1, ARMC3, TAC4, DRC5, PIGR, ERICH3, LRRC74B, SERPINB11, KIAA1671,
SLC26A3, MAPK15, IFT140, LY6D, DNAAF3, CD9, DRC7, PIERCE1, PLEKHA7, ANKRD66, LYPD3, SH3GL1P1, FRMPD2, IRF6, LAD1, NEK10, MFSD6, GSTA1, BEST4, PABPC1L2B, ZBBX, CGN, SLC22A23, CAPNS2, EFHC1,
IQCE, PKP3, SPINK5, CFAP91, PRDX5, BAIAP3, ODAD3, KRT15, SERPINB3, IFT172, CFAP184, MYO1D, GOLM1, DNAH6, BPIFA1, CHST9, ATP8B1, ECT2L, DSC3, SLPI, C7orf57, LRRC56, WNT9A, TMEM54, APBA1,
ARHGEF37, KRTDAP, MAB21L4, NCCRP1, CALML5, CLCA2, MS4A12, HSD11B2, FANK1, LORICRIN, CABCOCO1, HYDIN, IGSF1, CEP170B, TRAK1, C9orf152, CDH26, CEACAM5, CTNNBIP1, ODAD2, CFAP53, TP63, SRD5A2, DYDC2, DDR1,
JUP, KRT1, PPP1R17, RP11-569D9.5, SPAG8, ODAD4, CFAP276, AXIN2, MARCHF10, AGBL2, CLDN4, UCHL1, CFAP263, SDR16C5, BAMBI, PLA2G4F, ATP12A, LYPD8, SLC22A4, DSP, B3GNT3, RRAD, TEKT2, GJB6, PLAAT2
